microRNA set: GO0005078 map kinase scaffold activity
Species: Mus musculus
Database: miEAA, miRWalk GO mature

microRNAs (5):
- mmu-miR-149-5p
- mmu-miR-181a-5p
- mmu-miR-223-3p
- mmu-miR-30e-5p
- mmu-miR-541-5p
